# GATA1 erythroblast mm9

Organism: Mus musculus
Source: Enrichr library ENCODE TF ChIP-seq 2015
Set type: target genes near binding peaks of a transcription factor in ChIP experiments
Resource: http://genome.ucsc.edu/ENCODE/downloads.html

Genes (1971):
0610039K10Rik, 1110002L01Rik, 1110036E04Rik, 1110059G10Rik, 1300002E11Rik, 1600020E01Rik, 1600029I14Rik, 1700001K23Rik, 1700003D09Rik, 1700008J07Rik, 1700034J05Rik, 1700055C04Rik, 1700086O06Rik, 1700088E04Rik, 1700120C14Rik, 1700123O20Rik, 1810009A15Rik, 1810044D09Rik, 1810053B23Rik, 2010320M18Rik, 2310010J17Rik, 2310033P09Rik, 2410004B18Rik, 2500004C02Rik, 4632427E13Rik,
4732416N19Rik, 4833417C18Rik, 4921536K21Rik, 4930404I05Rik, 4930413G21Rik, 4930444M15Rik, 4930455D15Rik, 4930465K10Rik, 4930471M09Rik, 4930506C21Rik, 4930515G01Rik, 4930579G24Rik, 4933433G15Rik, 4933440J02Rik, 5031425E22Rik, 5033406O09Rik, 5730408K05Rik, 5730460C07Rik, 5830454E08Rik, 6030458C11Rik, 6030468B19Rik, 9330020H09Rik, 9430038I01Rik, A330069E16Rik, A3galt2,
A630066F11Rik, A630072M18Rik, A930018P22Rik, A930024E05Rik, AA543186, Aacs, Abca3, Abcb4, Abcb6, Abcc4, Abcc5, Abcf3, Abcg4, Abhd15, Abhd16a, Abhd2, Abhd4, Abhd8, Abi1, Abl1, Abraxas2, Ache, Acin1, Ackr1, Aco2,
Acox1, Acp1, Acp5, Acsl4, Acss1, Actl6a, Actn3, Actr1a, Actrt3, Acyp1, Adat3, Adcy6, Adcy7, Adissp, Adm2, Adpgk, Adrb2, Aff1, Aftph, Agap3, Agbl5, Agfg2, Agpat4, Ahctf1, Ahsa1,
AI316807, AI467606, AI480653, Aif1l, Aimp2, Ak8, Akap7, Akap8, Akr1b1, Akt1, Akt1s1, Akt2, Alad, Alas2, Aldh3a2, Aldh9a1, Aldoa, Alg11, Alg2, Alpk3, Amd1, Amd2, Amdhd2, Amfr, Ammecr1l,
Anapc15, Ang, Ankfy1, Ankmy2, Ankra2, Ankrd13a, Ankrd39, Ankrd46, Ankrd61, Anks3, Anln, Anp32b, Ap1m1, Ap2a1, Ap2a2, Ap3d1, Ap4m1, Ap5s1, Apbb1ip, Apc, Apeh, Apip, Aplp2, Apol8, Aqp3,
Aqp8, Arf5, Arfip1, Por, Arhgap21, Arhgdig, Arhgef40, Arih1, Ark2n, Arl4a, Arl6ip1, Armh1, Arpc1a, Arpc4, Arsa, Art4, Artn, Arv1, Asap1, Asb1, Asb17os, Asb6, Asf1a, Asf1b, Asl,
Asxl1, Asxl2, Atf1, Atf4, Atf5, Atf6, Atf7ip, Atg2a, Atg4d, Atl2, Atmin, Atox1, Atp1a1, Atp2b4, Atp5f1c, Atp5if1, Atp5mf, Atp5mg, Atp5pd, Atp5po, Atp6v0a1, Atp6v1f, Atp7b, Atp8a1, Atpaf2,
Atxn7l1, Aup1, AV039307, AW011738, Axin1, Azin1, B230206H07Rik, B3GNT1, B3gnt3, B4galt3, B9d2, Bacc1, Bach1, Bag2, Baz1a, Baz1b, BC002163, BC003965, BC021767, BC048403, BC048644, BC090627, Bccip, Bckdha, Bcl2l13,
Bcl6b, Bclaf1, Bid, Bin3, Birc3, Bloc1s4, Bloc1s5, Blvrb, Borcs5, Brd7, Brip1, Brms1, Brms1l, Bsdc1, Bsg, Btaf1, Btbd1, Btbd9, Btg2, Btn1a1, Btnl10, Btrc, Bud23, Bvht, Bzw2, C030016D13Rik,
C1galt1, C330024D21Rik, C8g, C920006O11Rik, Cab39, Cabin1, Cables2, Cabp2, Cactin, Calm2, Camsap1, Camsap2, Canx, Capn1, Capza1, Carf, Casp2, Casp9, Cat, Cbx5, Cby1, Ccdc117, Ccdc24, Ccdc74a, Ccdc85c,
Ccna2, Ccnd3, Ccne1, Ccng2, Ccnk, Ccnt1, Ccr8, Ccrl2, Cct2, Cct7, Cd274, Cd46, Cd55, Cdadc1, Cdan1, Cdc25b, Cdc27, Cdc37l1, Cdc42ep2, Cdc42ep4, Cdc6, Cdca2, Cdca3, Cdca7, Cdh24,
Cdipt, Cdk17, Cdk19, Cdk5rap3, Cdk8, Cdkn1b, Cdr2, Cdt1, Ceacam-ps1, Cela1, Cenpo, Cenpu, Cep164, Cep350, Cep57, Cep70, Cep76, Cep89, Cercam, Ces2g, Cfap119, Cfap210, Cflar, Chac2, Chaserr,
Chchd2, Chchd3, Chchd7, Chct1, Chek2, Chkb, Chordc1, Chp1, Chst11, Churc1, Ciao2a, Ciao2b, Cipc, Cish, Ciz1, Ckap2l, Cks2, Cldn13, Cldn15, Cln8, Clspn, Cltc, Cmas, Cmtr1, Cnbd2,
Cnep1r1, Cnih4, Cnot3, Cnot4, Cnpy2, Cnpy3, Cntd1, Coa3, Cog1, Comt, Comtd1, Cops2, Cops4, Cops9, Coq10b, Cox11, Cox15, Cox16, Cox20, Cox5b, Cox6a1, Cox7a1, Cpox, Cpsf7, Cptp,
Crat, Crb3, Crcp, Creg1, Crip2, Crk, Crlf3, Cryzl1, Cs, Csk, Ctbp1, Ctcf, Ctdnep1, Ctnna3, Ctps1, Ctr9, Ctsb, Ctse, Cuedc2, Cul3, Cutc, Cwc22, Cxxc1, Cyb5b, Cyb5r3,
Cyp4b1-ps2, Cyren, D030028A08Rik, D330041H03Rik, Daam1, Dad1, Dapk2, Dapk3, Dapp1, Dazap1, Dcaf11, Dcaf12, Dcaf8, Dck, Dctn2, Dctn5, Dctn6, Dctpp1, Ddb1, Ddb2, Ddi2, Ddias, Ddit3, Ddost, Ddt,
Ddx19a, Ddx23, Ddx24, Ddx39a, Ddx39b, Ddx41, Ddx46, Ddx54, Ddx56, Degs1, Dek, Dele1, Dennd2c, Dennd4a, Dennd6b, Depdc1b, Derl1, Desi1, Dgkh, Cit, Dhdh, Dhrs1, Diaph3, Dimt1, Dkkl1,
Dmap1, Dmxl1, Dnaaf10, Dnaaf19, Dnaaf8, Dnaja1, Dnaja3, Dnaja4, Dnajb11, Dnajb2, Dnajb3, Dnajb6, Dnajc16, Dnajc19, Dnajc2, Dnajc30, Dnajc8, Dnm1l, Dnm2, Dnpep, Dohh, Dok4, Donson, Dpf2, Dpp8,
Drc10, Drosha, Dsn1, Dstn, Dtl, Dtnb, Dtnbp1, Dtwd2, Dtx3, Dtymk, Dus3l, Dusp18, Dusp7, Dux, Duxf4, Dym, Dync1i2, E130215H24Rik, E230016M11Rik, E2f1, E2f4, E330033B04Rik, E4f1, Eaf1, Ecsit,
Edem3, Eea1, Eef1d, Eef2, Eeig1, Efhd2, Eftud2, Ehbp1l1, Eid3, Eif1, Eif1a, Eif1b, Eif2ak1, Eif3a, Eif3b, Eif3c, Eif3d, Eif3i, Eif3j1, Eif3j2, Eif4a3l1, Eif4ebp2, Eif4g1, Eif5b, Eipr1,
Elf1, Ell2, Eloa, Elovl1, Elp5, Emc9, Enkur, Eno1, Eno1b, Epb41, Epb42, Epg5, Epn1, Epor, Epx, Erg28, Ergic2, Erln, Ermap, Ermp1, Ern1, Ero1a, Etfb, Etfdh, Etnk1,
Etohd2, Eva1c, Evi5, Ewsr1, Exd1, Exosc2, Exosc5, Ezr, F2r, F420014N23Rik, F630206G17Rik, F730043M19Rik, F930017D23Rik, Faap24, Fads3, Fahd1, Fam117b, Fam169a, Fam20b, Fam216a, Fam227a, Fam229b, Fam234b, Fam241a, Fam3a,
Fam53a, Fam72a, Fam76b, Fam78a, Fam91a1, Fanca, Fance, Fanci, Far1, Farsb, Fastk, Fbl, Fbxl9, Fbxo11, Fbxo3, Fbxo42, Fbxo5, Fbxw11, Fbxw4, Fbxw5, Fech, Fem1b, Fen1, Fermt3, Fhdc1,
Fiz1, Flicr, Flt3l, Fn3k, Foxo4, Fpgs, Frrs1, Frs2, Fryl, Fto, Fuca2, Fxn, Fxr1, Gabarap, Gadd45a, Gadd45g, Galk2, Galnt1, Galnt2, Gamt, Gan, Gata1, Gbf1, Gcc1, Gcdh,
Gclc, Gclm, Gde1, Gdpd1, Get4, Gfap, Gfi1b, Gfpt1, Gga1, Ggnbp2, Ggta1, Gid4, Gid8, Gin1, Gins2, Gins4, Git2, Gja6, Gla, Glipr2, Glmp, Glo1, Glrx5, Gm10052, Gm10548,
Gm10636, Gm10658, Gm10785, Gm10804, Gm13275, Gm13290, Gm13375, Gm14023, Gm14164, Gm15421, Gm15760, Gm16336, Gm16675, Gm16938, Gm17801, Gm19461, Gm1995, Gm20324, Gm20337, Gm20605, Gm2061, Gm2518, Gm3893, Gm4013, Gm4532,
Gm5113, Gm5129, Gm5475, Gm5547, Gm5643, Gm5878, Gm6313, Gm6644, Gm7244, Gm8580, Gm9895, Gmppb, Gmps, Gna11, Gna15, Gnasas1, Gnb1, Golga4, Golga5, Golph3l, Gorasp2, Got1, Gp1ba, Gp9, Gpn3,
Gpr108, Gpr146, Gpr150, Gpr155, Gps2, Gpx1, Gpx4, Grap2, Grin2d, Grina, Grk5, Grk6, Grsf1, Grtp1, Gse1, Gsk3a, Gt(ROSA)26Sor, Gtf2a2, Gtf2e2, Gtf2h5, Gtpbp1, Gtpbp2, Gucd1, Gypa, Gypc,
H1f1, H1f3, H1f4, H1f5, H2-T24, H2-T3, H2ac11, H2ac12, H2ac13, H2ac15, H2ac18, H2ac19, H2ac23, H2ac25, H2ac6, H2ac7, H2ac8, H2ap, H2ax, H2bc11, H2bc12, H2bc13, H2bc15, H2bc23, H2bc24,
H2bc26, H2bc27, H2bc3, H2bc4, H2bc6, H2bc7, H2bc8, H3c1, H3c10, H3c14, H3c15, H3c3, H3c4, H3c6, H3c8, H3f3a, H4c1, H4c12, H4c14, H4c16, H4c17, H4c18, H4c2, H4c3, H4c6,
H4c9, Hacl2, Hagh, Haspin, Hba-a1, Hba-a2, Hbb-b1, Hbb-b2, Hbb-bs, Hbp1, Ppox, Hdac7, Hebp1, Heca, Hectd1, Hectd3, Helq, Hemgn, Herc1, Herpud1, Hes7, Hif1an, Hint1, Hint3, Hipk2,
Hipk3, HIST1H2AP, Hk1os, Hltf, Hmbox1, Hmbs, Hmg20b, Hmgxb4, Hnrnpa1, Hnrnpc, Hnrnph1, Hnrnph2, Hnrnph3, Hnrnpl, Hnrnpll, Hnrnpr, Hnrnpul2, Hprt1, Hscb, Hspa4l, Hspd1, Hspe1, Htra2, Hyal2, Hycc2,
Hyou1, Hypk, Iba57, Ibtk, Icam4, Icam5, Icmt, Id1, Ier5, Ifnar2, Ifngr2, Ifrd2, Ift20, Ift46, Ift57, Igfn1, Igtp, Ikbkg, Ikzf1, Il18bp, Il4i1b, Ilk, Ilrun, Immt, Inafm1,
Incenp, Ing1, Ing5, Inhca, Inka1, Inka2, Ino80c, Inpp5k, Insig1, Ints11, Ints2, Ints6l, Ints7, Ints9, Ipo7, Irak4, Irf2, Irf9, Irgm2, Irs3, Isca1, Isca2, Isg15, Isg20, Isoc2a,
Itga2b, Itga4, Itpa, Itsn1, Ivns1abp, Jak2, Jarid2, Jmy, Josd1, Josd2, Kars1, Kat7, Kbtbd2, Kbtbd6, Kcmf1, Kcnk5, Kcnn4, Kctd14, Kctd2, Kctd7, Kctd9, Kdm2b, Kdm5c, Kel, Khk,
Khsrp, Kif15, Kif18b, Mpp1, Kif23, Kif2c, Kin, Klf1, Klf10, Klf11, Klhdc2, Klhdc3, Klhl24, Klhl7, Kmt2e, Kmt5c, Kntc1, Kptn, Krtap5-1, Lbr, Lcmt1, Ldb3, Ldlrap1, Leng1, Leprot,
Lig1, Lin54, Liph, Llgl1, Lman1, Lmbr1, Lmo2, LOC100504703, Lonp2, Lpcat3, Lpin1, Lpin2, Lpxn, Lrch4, Lrp10, Lrpap1, Lrrc39, Lrrc8b, Lrrfip2, Lrwd1, Lsm4, Lsm7, Luzp1, Lyl1, Lyset,
Lysmd3, Macir, Macroh2a3, Maf1, Mafk, Malat1, Man1b1, Maoa, Map1lc3b, Map1s, Map2k2, Map2k7, Mapk3, Mapk6, Mapk8ip2, Mapkapk5, Mat2b, Matr3, Mavs, Mbd1, Mcat, Mccc2, Mcm3ap, Mcm7, Mcph1,
Mcrs1, Mcur1, Mdc1, Mdh2, Mea1, Med13l, Med17, Med19, Med26, Med27, Med29, Med7, Mef2d, Metap2, Mettl3, Mettl6, Mff, Mfsd2b, Mgat4b, Mgme1, Micall2, Micos13, Micu1, Mif4gd, Mims2,
Mindy1, Minpp1, Mir144, Mir15b, Mir1894, Mir1900, Mir1931, Mir1955, Mir207, Mir26b, Mir3069, Mir3100, Mir3103, Mir3473c, Mir451a, Mir5114, Mir5121, Mir5123, Mir5136, Mir707, Mkln1, Mkln1os, Mmab, Moap1, Mob2,
Mocs1, Mgat2, Mok, Mon1b, Morn1, Mospd1, Mphosph6, Mphosph8, Mpnd, Mpp2, Mppe1, Mpz, Mri1, Mrpl11, Mrpl15, Mrpl18, Mrpl34, Mrpl43, Mrpl44, Mrps12, Mrps14, Mrps17, Mrps18c, Mrps25, Mrps27,
Mrps28, Mrrf, Mrtfb, Mst1, Mtch1, Mterf3, Mtf1, Mtfr1, Mtfr1l, Mthfd2, Mthfsd, Mto1, Mus81, Mvb12b, Mvk, Mybl2, Myh10, Myl4, Mylip, Mymx, Mynn, Myo9a, Myot, N4bp2l1, Nadk2,
Naga, Nanp, Napa, Naprt, Natd1, Ncbp2, Ncbp2as2, Ncbp3, Nckap1, Nckipsd, Ncoa7, Ndrg3, Ndst2, Ndufa13, Ndufa6, Ndufa9, Ndufb10, Ndufb3, Ndufb4, Ndufb9, Ndufs2, Ndufs5, Neat1, Nedd4, Nek7,
Nek8, Nfatc2ip, Nfe2l2, Nfkbib, Nhlrc4, Nhp2, Nicn1, Ninj1, Ninl, Nipa1, Nisch, Nkapl, Nlk, Nmt1, Noc3l, Noct, Nolc1, Nono, Nop10, Nop53, Nop9, Npc1, Npc2, Nprl3, Nptn,
Nr1d1, Nrap, Nrip3, Nrros, Nsmaf, Nsmce1, Nt5c3, Ntn3, Nucb1, Nudcd3, Nudt18, Nudt19, Nudt21, Nudt9, Nup35, Nup62, Nup85, Nup88, Nutf2, Nutf2-ps1, Nxpe2, Nxpe3, Nxpe4, Nxt1, Oaf,
Oaz2, Odad4, Ogfod1, Ogfod2, Ogt, Optn, Or51m1, Ormdl3, Osbp, Oscp1, Ostc, Otud5, P3r3urf, Pabir1, Pabpc1, Padi4, Paf1, Pak6, Palb2, Pank2, Pank4, Paqr3, Paqr6, Parail, Parl,
Parn, Parp1, Parp16, Parvb, Pbld2, Pbx4, Pcbp1, Pcbp2, Pcgf1, Pcmt1, Pcyt2, Pdcd4, Pde6a, Pde6d, Pdhb, Pdhx, Pdia2, Pdp2, Pdss1, Pdxk-ps, Pef1, Pelo, Pfkl, Pgk1, Pgls,
Pgs1, Phactr2, Pheta2, Phf19, Phf5a, Phospho2, Phykpl, Pi4k2a, Pi4k2b, Picalm, Pigq, Pik3cb, Pik3r1, Pik3r2, Pinlyp, Pip4k2c, Pip5k1a, Pip5k1b, Pirt, Pithd1, Pitpna, Pitpnc1, Pitrm1, Pkd1l3, Pkd2l2,
Pkhd1l1, Pkig, Pklr, Pkn2, Pknox1, Pla2g15, Plag1, Plagl2, Plcb3, Plekha4, Plekhg2, Plekhg5, Plekhj1, Plekhm1, Plin3, Plpp5, Plxnc1, Pmf1, Pml, Pms2, Pnma1, Pnn, Pno1, Pnpo, Poc1a,
Poc5, Pofut1, Pogz, Pole, Polh, Polr1c, Polr2f, Polr3b, Polr3e, Polr3gl, Polr3h, Polr3k, Pom121, Pop7, Pot1b, Ppa1, Ppil4, Ppip5k2, Ppm1d, Ppm1g, Ppm1l, Ppp1cb, Ppp1r12c, Ppp1r13b, Ppp1r15a,
Ppp1r15b, Ppp1r37, Ppp1r3f, Ppp1r8, Ppp2r1b, Pprc1, Pradc1, Prcc, Prcp, Prdm11, Prdm15, Prdx2, Prdx3, Prdx6, Prelid3b, Prkaa1, Prkab1, Prkag1, Prmt5, Prorsd1, Prpf31, Prrc1, Prrc2a, Prune1, Psat1,
Psg16, Pskh1, Psmb2, Psmc2, Psmc4, Psmc6, Psmd11, Psmd4, Psmd9, Psme3, Psmf1, Psmg2, Ptbp3, Ptcd2, Ptdss1, Ptdss2, Ptma, Ptp4a2, Ptpa, Ptpn7, Ptprh, Ptprv, Ptrhd1, Pum1, Pum3,
Pus7l, Pwp2, Pwwp3a, Pxmp2, Pycr2, R3hdm1, R3hdm4, Rab11a, Rab14, Rab21, Rab26os, Rab30, Rab35, Rab3il1, Rab40c, Rab42, Rab5a, Rab5b, Rab5c, Rab7, Rab8b, Rabgap1l, Rabgef1, Rac2, Rack1,
Rad17, Rad23a, Rad51b, Rad52, Rala, Ralgapb, Raly, Ranbp10, Rb1cc1, Rbbp6, Rbm18, Rbm27, Rbm38, Rbm39, Rbm6, Rbmx2, Rcan1, Rcc1l, Rcc2, Rchy1, Rdh11, Rdm1, Rec8, Reep5, Reep6,
Rer1, Resf1, Rexo2, Rfesd, Rgcc, Rhbdd3, Rhd, Rheb, Rhof, Rhog, Rhot2, Riok2, Riox1, Ripk2, Rita1, Rlf, Rln3, Rmc1, Rmdn3, Rmnd5a, Rnase4, Rnase6, Rnaseh2a, Rnasek, Rnf121,
Rnf123, Rnf139, Rnf167, Rnf19a, Rnf19b, Rnf223, Rnf6, Rnpc3, Rnps1, Rnu11, Rogdi, Rpain, Rpgrip1l, Rpia, Rpl10, Rpl10a, Rpl13, Rpl13a, Rpl19, Rpl35, Rpl36al, Rpl39, Rpl4, Rpl7l1, Rpl8,
Rplp0, Rplp2-ps1, Rpp25, Rps19, Rps26, Rps27, Rps27rt, Rps29, Rraga, Rras, Rrbp1, Rrp15, Rrp8, Rsbn1l, Rsrc2, Rsrp1, Rtn4rl1, Rundc3b, Rybp, Sack1g, Samsn1, Sap30, Sapcd2, Sars1, Sars2,
Sbds, Sbno2, Scaf1, Scaf8, Scamp4, Scand1, Scarb1, Scarna13, Scly, Sco2, Scrn2, Sde2, Sdhaf2, Sdhc, Sdhd, Sec14l1, Sec14l2, Sec61b, Sema6c, Senp7, Senp8, Septin1, Septin8, Serac1, Serbp1,
Serinc3, Serinc4, Set, Setd2, Setd3, Setd5, Sez6, Wbp4, Sf3a2, Sf3a3, Sf3b6, Sfpq, Sft2d1, Sgf29, Sgk3, Sgpl1, Sh3bp2, Sh3tc2, Sh3yl1, Sharpin, Shb, Shf, Shkbp1, Shld1, Shq1,
Sin3a, Sipa1, Sirt1, Sirt2, Siva1, Slbp, Slc11a2, Slc12a4, Slc12a6, Slc16a10, Slc16a13, Rfc1, Slc19a2, Slc1a5, Slc20a2, Slc22a13b, Slc22a23, Slc22a4, Slc25a11, Slc25a17, Slc25a21, Slc25a23, Slc25a38, Slc25a43, Slc25a51,
Slc26a1, Slc29a1, Slc2a4, Slc30a10, Slc30a9, Slc33a1, Slc35a1, Slc35b1, Slc35b4, Slc38a10, Slc38a5, Slc39a8, Slc40a1, Slc41a3, Slc43a1, Slc43a3, Slc46a3, Slc48a1, Slc4a1, Slc51a, Slc66a2, Slc68a2, Slc6a3, Slc6a9, Slc7a1,
Slc7a5, Slc9a8, Slfn14, Slmap, Slx4, Smad3, Smap1, Smarcd2, Smim1, Smim11, Smim3, Smim5, Smim7, Smndc1, Snca, Snhg10, Snhg12, Snhg15, Snhg5, Snora16a, Snora44, Snora61, Snora69, Snora70, Snord104,
Snord16a, Snord32a, Snord33, Snord34, Snord35a, Snord37, Snord42a, Snord45b, Snord45c, Snord4a, Snord68, Snord96a, Snord99, Snrnp25, Snrnp40, Snrpd3, Snw1, Snx22, Snx32, Snx5, Snx9, Socs7, Sord, Sowaha, Sp1,
Sp100, Sp4, Spaca9, Spag7, Spata32, Spdya, Sphk1, Spmip11, Sppl2b, Spta1, Sptb, Spty2d1, Srd5a3, Add1, Srebf2, Srf, Srgap2, Srrm1, Srsf1, Srsf10, Srsf4, Srsf5, Srsf9, Sspn, Ssr1,
Ssx2ip, St3gal2, St3gal5, St7l, Stam, Stamos, Stard10, Stard3, Stard4, Stat3, Stau1, Steap3, Stil, Stk11, Stk17b, Stk25, Stk40, Stmp1, Stom, Strada, Stt3a, Stx11, Stx2, Stxbp4, Styxl1,
Sucla2, Sufu, Sult5a1, Sumf2, Sun1, Supt20, Supt4a, Susd6, Swt1, Syne3, Syngr4, Synj1, Tab1, Tac2, Tacc1, Tada3, Taf1c, Taf8, Taf9, Taldo1, Tango2, Tapt1, Tars1, Tatdn1, Tbc1d10b,
Tbc1d15, Tbc1d17, Tbc1d24, Tbca, Tbccd1, Tbcd, Tbl3, Tbrg3, Tbx6, Tbxas1, Tceal8, Tcf3, Tcp1, Tcp11l2, Tecpr1, Tecr, Tedc2, Ten1, Terf1, Terf2ip, Tex261, Tex30, Tfg, Tfpt, Tfr2,
Tfrc, Thap6, Thnsl1, Ticam1, Tigd3, Tigd5, Timcc, Timm10, Timm22, Timm8b, Tinagl1, Tkfc, Tkt, Tlcd1, Tlcd2, Tlcd4, Tlcd5, Tlk1, Tlnrd1, Tmbim6, Tmc6, Tmc8, Tmcc2, Tmed7, Tmem101,
Tmem120b, Tmem131l, Tmem139, Tmem143, Tmem14c, Tmem167, Tmem179b, Tmem208, Tmem222, Tmem223, Tmem234, Tmem250, Tmem258, Tmem38a, Tmem53, Tmem62, Tmem80, Tmem86b, Tmem9, Tmod1, Tmod3, Tmpo, Tmub1, Tmx1, Tmx2,
Tmx3, Tmx4, Tnfaip1, Tnfaip2, Tnfrsf14, Tnk2, Tnk2os, Tnks, Tnnc1, Tollip, Tomm20, Tomm70a, Top2a, Top2b, Tpcn1, Tprg1l, Tprn, Traf5, Traf7, Traip, Trappc12, Trappc13, Trappc9, Trim10, Trim15,
Trim23, Trim56, Trim58, Trim8, Trip10, Trmt10b, Trmt1l, Trp53i13, Trpc2, Tsnaxip1, Tspan31, Tspan32, Tspan5, Tspan8, Tspo2, Tspoap1, Tspyl3, Tssc4, Tssk6, Ttbk2, Ttk, Ttc13, Ttc32, Ttc39a, Ttc4, Ttc9c,
Ttll12, Ttll5, Ttyh3, Tuba4a, Tubb1, Tubb4b, Tubb5, Tube1, Tubgcp4, Twnk, Txndc11, Txnip, Txnrd2, Tyw1, U05342, U2af1, U2surp, Uap1, Uba3, Uba7, Ube2c, Ube2f, Ube2i, Ube2l3, Ube2l6,
Ube2o, Ube2r2, Ublcp1, Ubr2, Ubxn2b, Uckl1os, Ucp2, Uggt1, Ulk1, Ulk4, Umps, Unc119, Unc13d, Upf3b, Uqcrq, Urm1, Urod, Uros, Usp10, Usp15, Usp33, Usp48, Usp49, Usp5, Usp9x,
Utp15, Utp6, Uvssa, Vamp2, Vamp8, Vhl, Vipas39, Vkorc1, Vkorc1l1, Vmn2r29, Vopp1, Vps13a, Vps26c, Vps37b, Blm, Vps53, Vrk2, Vrk3, Vsir, Wac, Wapl, Wbp1, Wdr12, Wdr20, Wdr36,
Wdr37, Wdr7, Wdr73, Wdr74, Wdtc1, Whamm, Wipi1, Wnk4, Wrn, Wsb1, Wwp2, Xk, Xpo5, Xpo6, Xrcc1, Xrcc2, Rad51, Xrcc4, Xrcc6, Ybey, Ybx1, Ybx3, Yeats4, Yipf3, Yipf4, Yipf6,
Yju2, Yod1, Ypel3, Ypel4, Ypel5, Yy1, Zbtb1, Zbtb11, Zbtb11os1, Zbtb12, Zbtb25, Zbtb46, Zbtb7a, Zbtb8a, Zc3h13, Zc3h4, Zc3h6, Zcchc17, Zdhhc24, Zdhhc5, Zeb2os, Zfand5, Zfp133-ps, Zfp146, Zfp207,
Zfp212, Zfp213, Zfp239, Zfp280d, Zfp369, Zfp39, Zfp414, Zfp426, Zfp444, Zfp473, Zfp524, Zfp526, Zfp553, Zfp609, Zfp652os, Zfp689, Zfp706, Zfp763, Zfp771, Zfp780b, Zfp790, Zfp821, Zfp869, Zfp874b, Zfp91,
Zfp948, Zfp949, Zfp953, Zfpm1, Zfx, Zfyve1, Zfyve26, Zmynd8, Znhit2, Zpbp2, Zranb2, Zranb3, Sp2, Zrsr2-ps1, Zscan29, Zswim9, Zwilch, Zwint
